Compounds and their targets, Probes & Drugs
Organism: Homo sapiens
Each line gives the genes, then the name.

PLK1 (biochemical pActivity 5.91); BRD4 (biochemical pActivity 6.36; cellular pActivity 6.36) -> PD172741
PLK1 (biochemical pActivity 5.92); BRD4 (biochemical pActivity 6.54; cellular pActivity 6.54) -> PD172749
PLK1 (biochemical pActivity 5.95); BRD4 (biochemical pActivity 6.82; cellular pActivity 6.82) -> PD172721
PLK1 (biochemical pActivity 5.96) -> CYCLAPOLIN 9
PLK1 (biochemical pActivity 6.05) -> DAP-81
PLK1 (biochemical pActivity 6.1); BRD4 (biochemical pActivity 6.13; cellular pActivity 6.13) -> PD172737
PLK1 (biochemical pActivity 6.13); PLK3 (biochemical pActivity 5.9); PLK2 (biochemical pActivity 7.14) -> PD134165
PLK1 (biochemical pActivity 6.14) -> PD005031
PLK1 (biochemical pActivity 6.62); AURKA (biochemical pActivity 5.84); TTK (biochemical pActivity 7.08) -> NMS-P715 Analog
PLK1 (biochemical pActivity 6.67); PLK3 (biochemical pActivity 7.62); PLK2 (biochemical pActivity 8.4) -> TC-S 7005
PLK1 (biochemical pActivity 6.8); WEE1 (biochemical pActivity 8.24; cellular pActivity 7.85) -> WEE1-IN-3
PLK1 (biochemical pActivity 7.0) -> PD005803
PLK1 (biochemical pActivity 7.09) -> TPKI-28
PLK1 (biochemical pActivity 7.22) -> PD082612
PLK1 (biochemical pActivity 7.28) -> PD084125
PLK1 (biochemical pActivity 7.36); PLK3 (biochemical pActivity 6.17); PLK2 (biochemical pActivity 5.84) -> PD083390
PLK1 (biochemical pActivity 7.37); PLK3 (biochemical pActivity 6.0) -> PD084560
PLK1 (biochemical pActivity 7.48) -> PD081737
PLK1 (biochemical pActivity 7.48) -> PD082214
PLK1 (biochemical pActivity 7.49; cellular pActivity 9.38); BRD4 (biochemical pActivity 6.79); BRDT (biochemical pActivity 5.45) -> PD084898
PLK1 (biochemical pActivity 7.5) -> PD084034
PLK1 (biochemical pActivity 7.55) -> PD080861
PLK1 (biochemical pActivity 7.6) -> PD082594
PLK1 (biochemical pActivity 7.7) -> CYCLAPOLIN 1
PLK1 (biochemical pActivity 7.75) -> PD081285
PLK1 (biochemical pActivity 7.75) -> PD084801
PLK1 (biochemical pActivity 7.82) -> PD082029
PLK1 (biochemical pActivity 7.82) -> PD083208
PLK1 (biochemical pActivity 8.05) -> RIGOSERTIB SODIUM
PLK1 (biochemical pActivity 8.05); FLT3 (biochemical pActivity 6.18) -> PD085286
PLK1 (biochemical pActivity 8.22) -> PD081307
PLK1 (biochemical pActivity 8.22) -> PD085411
PLK1 (biochemical pActivity 8.22); PLK3 (biochemical pActivity 7.1) -> PD082847
PLK1 (biochemical pActivity 8.35); FLT3 (biochemical pActivity 6.67) -> PD082285
PLK1 (biochemical pActivity 8.4) -> PD082971
PLK1 (biochemical pActivity 8.52); PLK3 (biochemical pActivity 7.3) -> PD083968
PLK1 (biochemical pActivity 8.7) -> TPKI-25
PLK1 (biochemical pActivity 8.7); PLK3 (biochemical pActivity 6.2) -> GSK 461364 analogue I
PLK1 (biochemical pActivity 9.0) -> TPKI-27
PLK1 (biochemical pActivity 9.0); CYP3A4 (biochemical pActivity 5.64); CYP2C9 (biochemical pActivity 5.37) -> PD085250
